# TIM23 mitochondrial import inner membrane translocase complex

Organism: Bos taurus
Source: Gene Ontology annotations
Aspect: cellular component
Evidence codes: IBA biological aspect of ancestor; IEA electronic annotation; ISS sequence or structural similarity

The protein transport machinery of the mitochondrial inner membrane that typically transports proteins that possess a matrix-targeting N-terminal presequence. The TIM23 complex contains three essential Tim proteins: Tim17 and Tim23 are thought to build a preprotein translocation channel while Tim44 interacts transiently with the matrix heat-shock protein Hsp70 to form an ATP-driven import motor.

Genes annotated directly (8):
- PAM16 (presequence translocase associated motor 16): part of, IEA
- ROMO1 (reactive oxygen species modulator 1): part of, IBA; IEA
- TIMM17A (translocase of inner mitochondrial membrane 17A): part of, IEA
- TIMM17B (translocase of inner mitochondrial membrane 17B): part of, IBA; IEA
- TIMM21 (translocase of inner mitochondrial membrane 21): part of, IEA; IBA; ISS
- TIMM23 (translocase of inner mitochondrial membrane 23): part of, IEA; IBA
- TIMM44 (translocase of inner mitochondrial membrane 44): part of, IEA
- TIMM50 (translocase of inner mitochondrial membrane 50): part of, IBA; IEA

Further genes annotated to more specific terms (4):
DNAJC19, GRPEL1, GRPEL2, LOC615521

Identifier: GO:0005744
Synonyms: mitochondrial inner membrane pre-sequence translocase complex; mitochondrial inner membrane presequence translocase complex; Tim23 complex
Parent terms: is a inner mitochondrial membrane protein complex
Child terms with annotated genes: PAM complex, Tim23 associated import motor (6)
